GO term: histone binding
Species: Xenopus tropicalis
Database: Gene Ontology annotations
Description: Binding to a histone, any of a group of water-soluble proteins found in association with the DNA of eukaryotic or archaeal chromosomes. They are involved in the condensation and coiling of chromosomes during cell division and have also been implicated in gene regulation and DNA replication. They may be chemically modified (methylated, acetlyated and others) to regulate gene transcription.
Identifier: GO:0042393
Parent terms: is a protein binding
Aspect: molecular function
Evidence codes: IBA biological aspect of ancestor; IEA electronic annotation; ISS sequence or structural similarity

Genes annotated directly (4):
- nap1l1 (nucleosome assembly protein 1 like 1): enables, ISS; IEA; IBA
- rnf168 (ring finger protein 168, E3 ubiquitin protein ligase): enables, ISS; IEA
- spty2d1 (SPT2 chromatin protein domain containing 1): enables, ISS; IBA
- usp16 (ubiquitin specific peptidase 16): enables, ISS; IEA

Genes annotated directly: enables, IEA (11):
chd8 hat1 hpf1 jak2 mllt10 mllt6 rag1 smarca2 smarca4 uhrf1 uhrf2

Genes annotated directly: enables, IEA; IBA (4):
- daxx (death-associated protein 6)
- nap1l4 (nucleosome assembly protein 1like 4)
- rnf8 (ring finger protein 8, E3 ubiquitin protein ligase)
- sfmbt2 (Scm like with four mbt domains 2)

Genes annotated directly: enables, ISS (5):
dnajc2, prkcb, prmt6, sap30l, uimc1

Genes annotated directly: enables, IBA (56):
- asf1b (anti-silencing function 1B histone chaperone)
- stpg4 (sperm-tail PG-rich repeat containing 4)
- baz1b (bromodomain adjacent to zinc finger domain 1B)
- chd7 (chromodomain helicase DNA binding protein 7)
- supt6h (SPT6 homolog, histone chaperone)
- ncapd3 (non-SMC condensin II complex subunit D3)
- chd3 (chromodomain helicase DNA binding protein 3)
- l3mbtl3 (L3MBTL3, histone methyl-lysine binding protein)
- scml4 (Scm polycomb group protein like 4)
- tspyl2 (TSPY-like 2)
- LOC100495408
- npm2 (nucleophosmin/nucleoplasmin 2)
- dek (DEK proto-oncogene)
- rbbp7 (retinoblastoma binding protein 7)
- samd7 (sterile alpha motif domain containing 7)
- ncapd2 (non-SMC condensin I complex subunit D2)
- smarca1 (SNF2 related chromatin remodeling ATPase 1)
- chd1 (chromodomain helicase DNA binding protein 1)
- phf6 (PHD finger protein 6)
- phc1 (polyhomeotic homolog 1)
- scmh1 (Scm polycomb group protein homolog 1)
- anp32e (acidic nuclear phosphoprotein 32 family member E)
- atad2b (ATPase family, AAA domain containing 2B)
- l3mbtl1 (L3MBTL1, histone methyl-lysine binding protein)
- chd6 (chromodomain helicase DNA binding protein 6)
- l3mbtl2 (L3MBTL2, polycomb repressive complex 1 subunit)
- set (SET nuclear proto-oncogene)
- ptma (prothymosin alpha)
- atad2 (ATPase family, AAA domain containing 2)
- npm3 (nucleophosmin/nucleoplasmin 3)
- scml2 (Scm polycomb group protein like 2)
- ssrp1 (structure specific recognition protein 1)
- rbbp4 (retinoblastoma binding protein 4)
- sfmbt1 (Scm like with four mbt domains 1)
- rsf1 (remodeling and spacing factor 1)
- ino80 (INO80 complex ATPase subunit)
- anp32c (acidic nuclear phosphoprotein 32 family member C)
- tp53bp1 (tumor protein p53 binding protein 1)
- phc3 (polyhomeotic homolog 3)
- nasp (nuclear autoantigenic sperm protein (histone-binding))
- asf1a (anti-silencing function 1A histone chaperone)
- chd9 (chromodomain helicase DNA binding protein 9)
- anp32b (acidic nuclear phosphoprotein 32 family member B)
- anp32a (acidic nuclear phosphoprotein 32 family member A)
- sbno1 (strawberry notch homolog 1)
- smarcc2 (SWI/SNF related BAF chromatin remodeling complex subunit C2)
- cks1b (CDC28 protein kinase regulatory subunit 1B)
- chd5 (chromodomain helicase DNA binding protein 5)
- chd4 (chromodomain helicase DNA binding protein 4)
- chd2 (chromodomain helicase DNA binding protein 2)
- phc2 (polyhomeotic homolog 2)
- yeats2 (YEATS domain containing 2)
- smarca5 (SNF2 related chromatin remodeling ATPase 5)
- sbno2 (strawberry notch homolog 2)
- smarcc1 (SWI/SNF related BAF chromatin remodeling complex subunit C1)
- npm1 (nucleophosmin (nucleolar phosphoprotein B23, numatrin))
